# dacomitinib

Organism: Homo sapiens
Source: DrugCentral

Targets (6):
- EGFR (epidermal growth factor receptor): inhibitor; mechanism of action; pIC50 8.222; kinase
- ERBB2 (erb-b2 receptor tyrosine kinase 2): inhibitor; mechanism of action; pIC50 7.34; kinase
- ERBB4 (erb-b2 receptor tyrosine kinase 4): inhibitor; mechanism of action; pIC50 7.133; kinase
- JAK3 (Janus kinase 3): pIC50 5.45; kinase
- LCK (LCK proto-oncogene, Src family tyrosine kinase): pIC50 7.03; kinase
- SRC (SRC proto-oncogene, non-receptor tyrosine kinase): pIC50 6.96; kinase
